Partial absence of the septum pellucidum
Homo sapiens, Human Phenotype Ontology gene annotations

Only part of the septum pellucidum (a thin, triangular, vertical membrane separating the lateral ventricles of the brain) is present. This feature can be appreciated on magnetic resonance tomography or computed tomography of the brain.

Identifier: HP:0030283
Parent terms: is a Abnormal septum pellucidum morphology

Genes with this phenotype in their diseases (2):
- FAAP100 (FA core complex associated protein 100): Fanconi anemia complementation group X (OMIM:621258, 1/2)
- ESAM (endothelial cell adhesion molecule): neurodevelopmental disorder with intracranial hemorrhage, seizures, and spasticity (OMIM:620371, 1/1)
